immunodeficiency 120
Rattus norvegicus, Alliance of Genome Resources disease annotations

A combined T cell and B cell immunodeficiency that is characterized by the onset of recurrent upper and lower respiratory tract infections in early childhood and that has material basis in homozygous or compound heterozygous mutation in the POLD1 gene on chromosome 19q13.

Identifier: DOID:0061086
Parent terms: is a autosomal recessive disease; is a combined T cell and B cell immunodeficiency
Evidence codes: IEA electronic annotation

Associated genes (1):
- Pold1 (DNA polymerase delta 1, catalytic subunit): implicated via orthology, IEA based on POLD1 (Hsa)
